antennal primordium
Drosophila melanogaster, FlyBase phenotype annotations (phenotypic class, or the anatomical structure affected)

A(n) primordium that develops into some embryonic antennal sense organ. It develops from some antennal anlage.

Identifier: FBbt:00005510
Parent terms: is a developing embryonic structure; is a primordium; is a anterior ectoderm derivative; part of extended germ band embryo

Genes whose perturbation gives this phenotype (1):
- oc (ocelliless): oc<YM> PMID:1974035
